Organism: Rattus norvegicus
Source: miEAA, miRWalk GO mature

microRNAs (8):
rno-miR-200b-3p, rno-miR-200a-3p, rno-miR-200c-3p, rno-miR-429, rno-miR-215, rno-miR-192-5p, rno-miR-206-3p, rno-miR-1-3p

microRNA set: GO0001843 neural tube closure
